# CCR3 chemokine receptor binding

Organism: Bos taurus
Source: Gene Ontology annotations
Aspect: molecular function
Evidence codes: IEA electronic annotation

Binding to a CCR3 chemokine receptor.

Genes annotated directly: enables, IEA (4):
- CCL11 (chemokine (C-C motif) ligand 11)
- NARS1 (asparaginyl-tRNA synthetase 1)
- CCL26 (C-C motif chemokine ligand 26)
- CCL27 (C-C motif chemokine ligand 27)

Identifier: GO:0031728
Synonyms: eosinophil eotaxin receptor binding
Parent terms: is a CCR chemokine receptor binding
